Organism: Homo sapiens
Source: Enrichr library Rummagene kinases
Set type: gene sets mined from supplementary tables of open-access papers
Resource: https://rummagene.com/

Genes (27):
ACTG1, ADAM12, CCBE1, CD6, CDIN1, CFAP47, CYC1, ELF3, FAM161B, FAM43A, GMEB1, GRK5, GYS2, KLHL31, MARVELD2, MYL6, PDGFRB, POLD2, PTP4A3, RCAN1, SHBG, SLC43A2, SLC51B, STAT3, TBX20,
TOGARAM2, ZMPSTE24

Gene list: PMC9528698-NIHMS1835045-supplement-Supp Table 11 10.Xlsx-Control TTN-Gene TTN
Study: PMC9528698
